Organism: Mus musculus
Source: Gene Ontology annotations
Aspect: molecular function
Evidence codes: IDA direct assay

Genes annotated directly (1):
- Txnrd1 (thioredoxin reductase 1): enables, IDA (part of selenium compound metabolic process) PMID:21038895

GO term: methylseleninic acid reductase activity
Catalysis of the reaction: NADPH + H+ + CH3SeO2H = NADP+ + CH3SeOH + H2O.
Identifier: GO:0098626
Parent terms: is a oxidoreductase activity, acting on NAD(P)H
